# empty

Organism: Homo sapiens
Source: Harmonizome dataset GeneRIF Biological Term Annotations
Set type: biological term
Association: gene-biological term associations from literature-supported statements describing functions of genes
Measurement: association by literature curation

Genes (12):
ADRB2 BRCA1 CAV2 CYP3A4 EMX2 HNF1A IVL LHCGR PTHLH SI SLC1A1 SLC5A1
